Organism: Homo sapiens
Source: Harmonizome dataset GO Molecular Function Annotations 2023
Set type: molecular function
Association: gene-molecular function associations from curated gene annotations
Measurement: association by literature curation

Genes (12):
- POPDC1 (popeye domain cAMP effector 1)
- PDE4B (phosphodiesterase 4B)
- CNBD2 (cyclic nucleotide binding domain containing 2)
- PDE4A (phosphodiesterase 4A)
- POPDC2 (popeye domain cAMP effector 2)
- RAPGEF4 (Rap guanine nucleotide exchange factor 4)
- HCN1 (hyperpolarization activated cyclic nucleotide gated potassium channel 1)
- PDE10A (phosphodiesterase 10A)
- PDE2A (phosphodiesterase 2A)
- POPDC3 (popeye domain cAMP effector 3)
- RAPGEF2 (Rap guanine nucleotide exchange factor 2)
- PDE4D (phosphodiesterase 4D)

Set: cAMP binding
Interacting selectively and non-covalently with cAMP, the nucleotide cyclic AMP (adenosine 3',5'-cyclophosphate). (Gene Ontology, GO_0030552)
Link: http://amigo.geneontology.org/amigo/term/GO:0030552
